Phenotype: meiosis: abnormal (nocodazole)
Species: Saccharomyces cerevisiae S288C
Database: Saccharomyces Genome Database phenotype annotations
Parent terms: is a meiosis: abnormal

Genes whose perturbation gives this phenotype (1):
- MAD3 (Mad3p): null, homozygous diploid, synchronized cells released from a prophase I arrest in meiosis, and then treated with nocodazole, d PMID:37018287
